microRNA set: positive regulation of myosin-light-chain-phosphatase activity (GO:0035508)
Species: Rattus norvegicus
Database: miEAA, GO Annotations indirect mature

microRNAs (1):
- rno-miR-133a-5p
